Organism: Homo sapiens
Source: Enrichr library Rare Diseases AutoRIF Gene Lists
Set type: genes associated with a disease
Resource: https://amp.pharm.mssm.edu/geneshot/

Genes (9):
GP6, HEXA, INHA, MAL, MARCO, PGP, SRI, TNF, VIM

Set: Pseudomonas stutzeri infections
